Bidirectional tachycardia
Homo sapiens, Enrichr library Rare Diseases AutoRIF ARCHS4 Predictions

Set type: genes associated with a disease
Resource: https://amp.pharm.mssm.edu/geneshot/

Genes (200):
ABLIM2, ABRA, AC013461.1, ACO2, ACTA1, ACTN2, ACTN3, ADPRHL1, ADSS1, AGL, AKAP6, ALPK3, AMPD1, ANKRD2, ANKRD23, APOBEC2, ART3, ASB10, ASB11, ASB15, ASB2, ATP1A2, ATP2A1, ATP2A2, BIN1,
C10orf71, CA3, CACNA1S, CACNB1, CACNG1, CALML6, CAMK2B, CAND2, CAP2, CASQ1, CAVIN4, CFL2, CH17-472G23.4, CKM, CKMT2, CLIC5, CMYA5, COBL, COQ8A, CORO6, COX6A2, CSRP3, CTNNA3, DCAF6, DES,
DHRS7C, DUSP13B, DUSP26, DUSP29, ENO3, FABP3, FBP2, FBXO40, FHL1, FHL3, FITM1, FXYD1, FYCO1, GOT1, GPD1L, HHATL, HJV, HRC, HSPB2-C11orf52, HSPB3, HSPB6, HSPB7, HSPB8, JPH1, JPH2,
KBTBD12, KCNJ12, KIF1C, KLHL31, KLHL38, KLHL40, KLHL41, LDB3, LDHD, LMOD2, LRRC14B, LRRC2, LRRC39, MAOB, MB, MLIP, MYADML2, MYBPC1, MYBPC2, MYBPC3, MYF6, MYH1, MYH2, MYH7, MYL1,
MYL11, MYL3, MYLK2, MYO18A, MYO18B, MYOM1, MYOM2, MYOM3, MYOT, MYOZ1, MYOZ2, MYOZ3, MYPN, MYZAP, NDRG2, NEB, NMRK2, NPY6RP, NRAP, NT5C1A, OBSCN, OPTN, PACSIN3, PDE4DIP, PDLIM3,
PEBP4, PERM1, PFKFB1, PFKM, PGAM2, PGM1, PLN, PLPP7, PPDPFL, PPP1R12B, PPP1R3A, PPP1R3C, PRKAA2, PRKAG3, PROB1, PTP4A3, PYGM, RBM24, RP11-451G4.2, RP11-766F14.2, RPL3L, RPL7P3, S100A1, SCN1B, SCN4A,
SEMA6C, SGCA, SGCG, SH3BGR, SHISA4, SLC25A4, SLC41A1, SLN, SMCO1, SMPX, SMTNL1, SMTNL2, SMYD1, SNTA1, SORBS1, SPEG, SRL, SRPK3, STAC3, STYXL2, SVIL, SYNM, SYNPO, SYNPO2L, SYPL2,
TACC2, TCAP, TCEA3, TMEM38A, TMEM52, TMOD4, TNNC1, TNNC2, TNNI1, TNNI2, TNNT1, TNNT3, TRDN, TRIM54, TRIM63, TTN, TXLNB, UCP3, UNC45B, USP13, VGLL2, XIRP1, XIRP2, YIPF7, ZBTB47
